Organism: Pseudomonas aeruginosa PAO1
Source: Gene Ontology annotations
Aspect: molecular function
Evidence codes: IEA electronic annotation

Genes annotated directly (1):
- pgsA: enables, IEA

GO term: CDP-diacylglycerol-glycerol-3-phosphate 3-phosphatidyltransferase activity
Catalysis of the reaction: sn-glycerol 3-phosphate + CDP-diacylglycerol = 3-(3-sn-phosphatidyl)-sn-glycerol 1-phosphate + CMP + H+.
Identifier: GO:0008444
Parent terms: is a CDP-alcohol phosphatidyltransferase activity
